# MAD1 complex (GO:1990706)

Organism: Homo sapiens
Source: miEAA, GO Annotations indirect mature

microRNAs (2):
- hsa-miR-149-5p
- hsa-miR-20a-5p
